PMC6338737-41598 2018 36135 MOESM7 ESM.xlsx-Protein down-Gene Name
Homo sapiens, Enrichr library Rummagene signatures

Study: PMC6338737
Set type: gene sets mined from supplementary tables of open-access papers
Resource: https://rummagene.com/

Labelled down (202):
AASDHPPT, ACAD8, AGPAT5, AKAP8, AKAP8L, ALG1, ALG1L2, ARHGAP19, ARHGAP31, BAZ1B, BCOR, BMS1, BORCS6, CASP2, CCNA2, CCNT1, CD247, CD4, CDCA2, CDK13, CDK9, CENPC, CGGBP1, CHAC2, CLSPN,
CNPY3, COLGALT1, COX7A2L, CWF19L2, DCAF1, DCAKD, DDX21, DDX24, DDX27, DDX52, DDX54, DDX56, DIMT1, DNAJB6, DNMT1, DNTT, DNTTIP2, DOHH, DTL, DUSP11, DYM, ECD, ERCC3, EXOSC10, FRG1,
GCSAM, GNA15, GNL3L, GSE1, GTF3C3, GTPBP4, H1-5, HEATR1, HLTF, HP1BP3, ITGA4, KIF20A, KIF3A, KLHL11, LARP4, LEF1, LIG3, LSM14B, MAGT1, MMACHC, MNDA, MORF4L1, MRPL23, MRPL46, MRPS25,
MRPS7, MYCBP2, NCAPG2, NIFK, NKRF, NOB1, NOC4L, NOL7, NOP14, NOP2, NOP53, NOTCH3, NSA2, NSUN5, NSUN5P2, NUCB1, NUMA1, OSBPL5, PARD3, PCYOX1L, PES1, PKMYT1, PLEKHG1, PNO1, POLE,
POLM, PPP2R5A, PPP2R5C, PPP2R5D, PTPRF, PUM3, PYHIN1, RALY, RAVER1, RBM28, RBM42, REPIN1, RESF1, RFC1, RLF, RPL13, RPL14, RPL18, RPL18A, RPL19, RPL23, RPL24, RPL28, RPL34, RPL37A,
RPL37AP8, RPL4, RPL7, RPL7A, RPL7L1, RPL8, RPS13, RPS6, RPS6KB2, RPS8, RPS9, RRM2, RRN3, RRN3P2, RRP12, RRP1B, RRP7A, RRP7BP, RRP8, RTTN, SALL2, SASS6, SATB1, SDAD1, SEMA7A,
SH2D1A, SLBP, SLC25A32, SLC29A1, SLC7A1, SLIRP, SNW1, SRPRA, STRBP, SUN1, TAF7, TBC1D9B, TCF12, TCF3, TCF7, TFAP4, TFDP1, TFDP2, TFDP3, TOLLIP, TOP1, TOP2B, TPX2, TRIM36, TRIT1,
TRMT10C, TRMT61A, TRUB1, TSR1, TYMS, UBAP2, UBTF, UHRF1, UNG, UPRT, UTP14A, UTP14C, UTP20, VAMP2, VEZF1, WDR74, WDR76, WEE1, WRN, WRNIP1, ZGPAT, ZNF24, ZNF281, ZNF423, ZNF574,
ZNF638, ZNHIT6
